16318415-TableS1
Homo sapiens, Enrichr library GeneSigDB

Study: PMID:16318415
Set type: gene signatures transcribed from tables of published papers
Resource: https://pubmed.ncbi.nlm.nih.gov/22110038/

Genes (229):
A2M, ABLIM1, AC008074.1, AC010411.1, AC011479.3, ACAA2, ACOT7, ACSM2A, AFAP1L1, AGL, AK3L1, AL078459.1, ALDH3A2, ALDH6A1, ALPK2, ANK3, ANKRD40, ANKRD44, AOX1, AP003117.1, APOLD1, AR, ARHGAP26, ARID5B, ASAP1,
ATXN7L1, BAG2, BCL2, BNIP3L, CALD1, CC2D2A, CCDC198, CCL4L2, CD34, CD36, CD52, CD83, CD86, CDH1, CDH13, CDH8, CDKN1B, CENPE, CEPT1, CFHR1, CLTRN, CMBL, CPM, CPNE8, CRYBG1,
CTPS1, CYB5A, CYB5D1, CYP4V2, DCBLD2, DENND11, DIXDC1, EBF1, EDN1, EDNRB, EGLN3, EHBP1, ELMO1, ELP3, ENPP2, ENPP3, EPAS1, ESM1, F2RL1, FAM110C, FAM131C, FAM13A, FBXO25, FGD5, FLT1,
FNBP1L, FRMD3, FZD2, GAS2L3, GBP1, GBP3, GM2A, GNAS, GNG11, GPC6, GRB10, GSKIP, GSTA2, GSTA4, HILPDA, HLA-DMA, HLA-DRB1, HLA-DRB5, HLF, HOXA4, IFITM1, IL33R, INSR, IQCK, IRAG2,
IRF2BP2, IRX3, ITGA2, ITGA6, IVNS1ABP, KCNIP4, KLF2, L1CAM, LDAF1, LDB2, LGALS2, LGALS8, LIFR, LOX, LRATD2, LRP2, MAML2, MASP1, MECOM, MEF2C, MID1, MINDY3, MPZL2, MTARC2, MTUS1,
MYO9A, NADK, NCF1, NEBL, NECTIN3, NEDD9, NEO1, NFIA, NFIB, NHSL1, NKAPD1, NME2, NPL, NPR3, NPTX2, NREP, NSFL1C, NTN4, OPTN, PAG1, PALM2AKAP2, PALMD, PANK1, PCOLCE2, PCSK6,
PDE4DIP, PDK4, PER2, PFN2, PLCB1, PLGLB2, PLPBP, PLPP3, PODXL, POLR1E, POU5F1, PPARGC1A, PPP4R3A, PRPS2, RAB11FIP3, RAPGEF5, RBM22, RERG, RGL1, RGS5, RHOBTB1, RNASE4, S100A4, S1PR3, SCAND2P,
SEL1L3, SEMA6A, SEPSECS, SGK1, SGSM3, SH3BGRL2, SH3YL1, SIK3, SLC1A3, SLC36A1, SLC47A1, SLC5A12, SLC7A5, SLCO3A1, SORBS2, SORL1, SOX5, SPRY1, SRGAP2, STC1, SUB1, SYBU, SYN3, SYNPO, TACC1,
TAFAZZIN, TBC1D8B, TCF4, TDRP, TFAP2C, TFPI, TGFA, TGFBR3, TM7SF3, TMEM254, TMTC1, TMTC2, TNFAIP6, TNFAIP8, TTC39B, TTLL7, UBE3A, UGT2B4, UGT2B7, VAMP8, VAV3, VCAM1, VEPH1, WDR41, YPEL2,
ZC3H6, ZNF189, ZNF248, ZNF395
